Organism: Mus musculus
Source: MSigDB 2026.2.Mm, Mammalian Phenotype Ontology

Members (9):
Hey2, Smad6, Psme4, Lefty2, Mmp21, Lefty1, Cc2d2a, Nkx2-5, Zfpm2

Gene set: MP_TRICUSPID_VALVE_ATRESIA
congenital closure of the tricuspid valve
Exact source: MP:0006123
